Organism: Gallus gallus
Source: miRDB v6.0
Method: targets predicted by MirTarget, scored from 50 to 100; a score above 80 is most likely real

Predicted targets, score 80 to 90 (85):
- RNF14 (ring finger protein 14)
- SLC12A7 (solute carrier family 12 member 7)
- SLC25A42 (solute carrier family 25 member 42)
- TREMB1 (triggering receptor expressed on myeloid cells B1)
- RBM10 (RNA binding motif protein 10)
- A4GALT (alpha 1,4-galactosyltransferase)
- ADAM22 (ADAM metallopeptidase domain 22)
- ZNF131 (zinc finger protein 131)
- COL24A1 (collagen type XXIV alpha 1 chain)
- DDB2 (damage specific DNA binding protein 2)
- NOXA1 (NADPH oxidase activator 1)
- ZSWIM6 (zinc finger SWIM-type containing 6)
- LIMK2 (LIM domain kinase 2)
- CCNC (cyclin C)
- DCPS (decapping enzyme, scavenger)
- SLC25A37 (solute carrier family 25 (mitochondrial iron transporter), member 37)
- ACTR5 (ARP5 actin-related protein 5 homolog)
- GPHRB (golgi pH regulator B)
- RFTN1 (raftlin, lipid raft linker 1)
- SRPRB (SRP receptor beta subunit)
- TSSC1 (tumor suppressing subtransferable candidate 1)
- FAM180A (family with sequence similarity 180 member A)
- F2 (coagulation factor II, thrombin)
- LMX1A (LIM homeobox transcription factor 1, alpha)
- HOMER3 (homer scaffolding protein 3)
- ZCCHC11 (zinc finger CCHC-type containing 11)
- TGFBR2L (transforming growth factor beta receptor 2 like)
- SPAG6 (sperm associated antigen 6)
- NR1D2 (nuclear receptor subfamily 1 group D member 2)
- MIS18A (MIS18 kinetochore protein A)
- MYBL1 (MYB proto-oncogene like 1)
- BICDL1 (BICD family like cargo adaptor 1)
- SRGAP1 (SLIT-ROBO Rho GTPase activating protein 1)
- RARS2 (arginyl-tRNA synthetase 2, mitochondrial)
- TROVE2 (TROVE domain family member 2)
- C20H20ORF24 (chromosome 20 open reading frame, human C20orf24)
- PRICKLE2 (prickle planar cell polarity protein 2)
- CRKL (CRK like proto-oncogene, adaptor protein)
- KLHL25 (kelch like family member 25)
- POLR3H (RNA polymerase III subunit H)
- SLC30A9 (solute carrier family 30 member 9)
- CALCR (calcitonin receptor)
- UBXN4 (UBX domain protein 4)
- LOC100859906 (CDP-diacylglycerol--serine O-phosphatidyltransferase-like)
- LMO7 (LIM domain 7)
- RRP36 (ribosomal RNA processing 36)
- HIP1R (huntingtin interacting protein 1 related)
- ACOT6 (acyl-coenzyme A thioesterase 6)
- RXRA (retinoid X receptor alpha)
- RPS6KB1 (ribosomal protein S6 kinase B1)
- MN1 (MN1 proto-oncogene, transcriptional regulator)
- LARP4 (La ribonucleoprotein domain family member 4)
- TEX30 (testis expressed 30)
- CD2AP (CD2 associated protein)
- FBXO45 (F-box protein 45)
- PPA2 (inorganic pyrophosphatase 2)
- YME1L1 (YME1 like 1 ATPase)
- CENPI (centromere protein I)
- SLC35C2 (solute carrier family 35 member C2)
- RAB3B (RAB3B, member RAS oncogene family)
- MAP3K14 (mitogen-activated protein kinase kinase kinase 14)
- GLB1L (galactosidase beta 1 like)
- ADAMTS8 (ADAM metallopeptidase with thrombospondin type 1 motif 8)
- KLRN2A (killer cell lectin like receptor N2A)
- USP20 (ubiquitin specific peptidase 20)
- RIMS4 (regulating synaptic membrane exocytosis 4)
- TMTC1 (transmembrane and tetratricopeptide repeat containing 1)
- IFNAR1 (interferon alpha and beta receptor subunit 1)
- MYOCD (myocardin)
- SCRG1 (stimulator of chondrogenesis 1)
- PTBP1 (polypyrimidine tract binding protein 1)
- SH2D4B (SH2 domain containing 4B)
- WAPL (WAPL cohesin release factor)
- DMAP1 (DNA methyltransferase 1 associated protein 1)
- MMP10 (matrix metallopeptidase 10)
- GAB2 (GRB2 associated binding protein 2)
- NTRK2 (neurotrophic receptor tyrosine kinase 2)
- CASC4 (cancer susceptibility candidate 4)
- CSNK1D (casein kinase 1 delta)
- GPR12 (G protein-coupled receptor 12)
- ZNF410 (zinc finger protein 410)
- TMEM60 (transmembrane protein 60)
- CSMD2 (CUB and Sushi multiple domains 2)
- SERPIND1 (serpin family D member 1)
- SEPTIN8 (septin 8)

Predicted targets, score 90 to 100 (26):
- ANKFY1 (ankyrin repeat and FYVE domain containing 1)
- APPL1 (adaptor protein, phosphotyrosine interacting with PH domain and leucine zipper 1)
- C1R (complement C1r)
- CDK2AP1 (cyclin dependent kinase 2 associated protein 1)
- CSTPP1 (centriolar satellite-associated tubulin polyglutamylase complex regulator 1)
- ELMO1 (engulfment and cell motility 1)
- ETS1 (v-ets avian erythroblastosis virus E26 oncogene homolog 1)
- FAM114A2 (family with sequence similarity 114 member A2)
- JPH1 (junctophilin 1)
- KLHL15 (kelch like protein 15)
- LUC7L2 (LUC7 like 2, pre-mRNA splicing factor)
- MAPK4 (mitogen-activated protein kinase 4)
- NFYA (nuclear transcription factor Y subunit alpha)
- NR3C2 (nuclear receptor subfamily 3 group C member 2)
- OSBPL11 (oxysterol binding protein like 11)
- PARG (poly(ADP-ribose) glycohydrolase)
- PCSK7 (proprotein convertase subtilisin/kexin type 7)
- PTPRA (protein tyrosine phosphatase, receptor type A)
- PTRHD1 (peptidyl-tRNA hydrolase domain containing 1)
- RFLNA (refilin A)
- RRP7A (ribosomal RNA processing 7 homolog A)
- SLC25A29 (solute carrier family 25 member 29)
- SLC45A4 (solute carrier family 45 member 4)
- TAF5 (TATA-box binding protein associated factor 5)
- USP1 (ubiquitin specific peptidase 1)
- ZCCHC14 (zinc finger CCHC-type containing 14)

Transcript models since retired from RefSeq, score 80 or more (42):
XM_015277030, XM_424684, XM_015287023, XM_015295171, XM_015287978, XM_015287553, XM_015287385, XM_015296643, XM_015286220, XM_015295168, XM_015282737, XM_015289957, XM_015290446, XM_015287554, XM_015280092, XM_015297238, XM_416018, XM_015300127, XM_015288047, XM_015291024, XM_004945308, XM_004948900, XM_015287022, XM_015295264, XM_004938639,
XM_015288465, XM_015291223, XM_015295173, XM_015287975, XM_015277097, XM_015295971, XM_015300124, NM_001031026, XM_015291052, XM_015276099, XM_015282688, XM_015279485, XM_015276101, XM_015287020, XM_015287552, XM_015284845, XM_015295172

microRNA: gga-miR-6587-5p
